Organism: Candida dubliniensis CD36
Source: Gene Ontology annotations
Aspect: biological process
Evidence codes: IEA electronic annotation

Genes annotated directly (1):
- IPL1 (aurora kinase): acts upstream of or within, IEA

GO term: interphase mitotic telomere clustering
The process whereby the mitotic telomeres are gathered together during, or prior to, attachment to the nuclear envelope.
Identifier: GO:0120110
Synonyms: mitotic telomere clustering during interphase
Parent terms: is a telomere localization; part of mitotic telomere clustering and tethering at nuclear periphery
